Phenotype: Meibomian gland hypertrophy
Species: Mus musculus
Database: Mouse Genome Informatics, Mammalian Phenotype annotations of single-gene genotypes
Description: increase in the bulk size of the meibum-secreting modified lobulated sebaceous glands located at the rim of the eyelids inside the tarsal plate due to cell enlargement
Identifier: MP:0013387
Synonyms: hypertrophic meibomian gland; hypertrophic tarsal gland; tarsal gland hypertrophy
Parent terms: is a enlarged Meibomian gland

Genes whose perturbation gives this phenotype (1):
- Fign (fidgetin): Fign<fi>/Fign<fi>
